Organism: Mus musculus
Source: MSigDB 2026.2.Mm, Mammalian Phenotype Ontology

Members (44):
Adnp, Agtpbp1, App, Arc, Asns, Atp1a3, Auts2, Bex3, Braf, Brd7, Cacnb3, Calhm2, Camk2a, Ccdc88a, Crebbp, Cry1, Dcaf11, Dipk1c, Egr1, Foxo6, Gnai1, Il6, Itm2b, Jade2, Kansl1,
Kcnh3, Kif17, Kif4, Kl, Mapt, Mecp2, Ncor1, Nos3, Npy2r, Nqo2, Pcdh9, Rgs14, Shank3, Slc17a7, Slc6a8, Sorbs2, Tafa2, Ywhaz, Zbtb20

Gene set: MP_ABNORMAL_LONG_TERM_OBJECT_RECOGNITION_MEMORY
anomaly in long-term memory for objects that is consolidated over hours and days after training
Exact source: MP:0002801
